Organism: Mus musculus
Source: Enrichr library ESCAPE
Set type: gene sets from embryonic stem cell studies: binding targets, perturbation responses, interactions and screen hits
Resource: http://www.maayanlab.net/ESCAPE/

Genes (1349):
1700001O22Rik, 1700071K01Rik, 2410137M14Rik, 2510009E07Rik, 3110048E14RIK, 40422, 40430, 4930519F16Rik, 4931406H21Rik, A4galt, A730055C05RIK, AA536743, AA986860, Abca6, Abcb1b, Abcc12, Abcc4, Dcc, Abcd3, Abcd4, Abcg1, Abhd11, Abtb3, Accsl, Ackr4,
Acly, Acot1, Acot13, Acp5, Acp6, Acsbg2, Acsbg3, Actc1, Actn1, Actn4, Acvr1, Adam19, Adam23, Adam5, Adamts6, Adap1, Adgrb2, Adgrd1, Adipor2, Adnp, Adpgk, Adra1a, Adrb3, AF397014, Ager,
Ago1, Agpat3, Ahcy, Ahdc1, AI225782, AI481105, AI841794, Ajm1, AK122525, Akap1, Akap19, Akr1c18, Aldh2, Alg13, Alpl, Amacr, Amotl2, Amt, Ank3, Ankle2, Ankrd1, Ankrd10, Ankrd11, Ankrd35, Ankrd44,
Ankrd6, Anln, Anp32a, Anxa11, Anxa7, Ap3b2, Apoa2, Apobec1, Apof, Aprt, Aqp11, Aqp3, Aqr, Arfgef2, Arfgef3, Arhgap17, Arhgap24, Arhgap33, Arhgef18, Arhgef26, Arid5b, Arih2, Ark2n, Arl14epl, Arl15,
Arl2, Armc10, Armcx1, Arnt, Arrdc5, Asb1, Asns, Astn1, Asxl1, Atn1, AU024582, Aurka, Avpi1, AW124722, Axin2, AY053573, B3gnt7, B4galt1, B4galt6, Bach1, Bahcc1, Baiap2l1, Barhl1, Baz2b, BC011209,
BC018465, BC019537, BC023744, BC023829, BC031181, BC038822, BC048679, BC057371, BC060632, BC065112, BC066107, Bcar3, Bcat1, Bcl2a1a, Bcl2a1d, Bdh1, Bhlhe40, Bmerb1, Bmf, Bmi1, Brinp2, Bst1, Btg1, Btla, Btn2a2,
C130023O10Rik, C1qa, C1qc, C1qtnf5, C77370, C79267, Cachd1, Cacybp, Cadm3, Cald1, Capns1, Capzb, Cask, Casp3, Casq2, Cbx1, Cbx5, Ccbe1, Ccdc121, Ccdc158, Ccdc187, Ccdc30, Ccdc38, Ccn2, Ccnc,
Ccnd1, Ccnd3, Ccnjl, Ccr7, Cd2, Cd200r1, Cd2ap, Cd38, Cd4, Cdc14b, Cdc25a, Cdc42ep3, Cdh1, Cdh13, Cdk11b, Cdk12, Cdk19, Cdkn1c, Cdt1, Cdx1, Cdx2, Cdx4, Cdyl, Cemip2, Cenatac,
Cenpm, Cep112, Cep78, Cept1, Cfap206, Cfap210, Cga, Cgnl1, Chchd10, Chchd2, Chchd2l2, Chd2, Chd3, Chd7, Chm, Chst15, Cic, Cidea, Cisd1, Cited2, Cldn3, Cldn4, Cldn5, Clec12a, Clec2h,
Clk1, Cln5, Cma2, Cmas, Cnn3, Cnot11, Cntfr, Cobl, Coil, Col26a1, Commd3, Cops5, Copz2, Coq2, Coro6, Cped1, Cpne9, Cpsf4l, Cripto, Crygc, Crygd, Cryzl1, Csf2ra, Csn1s2a, Csn3,
Csnk1a1, Csnk2a1, Cspp1, Csrnp1, Csrnp3, Csrp1, Cst3, Cstf1, Gip, Ctdsp2, Ctif, Ctsf, Cuedc2, Cul2, Cwf19l2, Cyb5r4, Cysltr1, D130043K22Rik, D14ERTD581E, D630039A03Rik, Dab2ip, Dag1, Dapp1, Dbf4, Dbil5,
Dcun1d3, Ddah1, Ddc, Ddi2, Ddit4, Decr2, Defb1, Defb11, Dennd2b, Dennd2c, Dgcr2, Dgke, Dhx32, Diaph1, Dido1, Dip2b, Dixdc1, Dkk1, Dlc1, Dlgap2, Dll1, Crp, Dmd, Dmkn, Dmtn,
Dmxl1, Dnaaf3, Dnajb6, Dnd1, Dnmt3a, Dnmt3b, Dpagt1, Dpep1, Dppa2, Dppa3, Dppa5a, Dram1, Dram2, Dst, Dtna, Dusp1, Dusp12, Dusp14, Dusp6, Dydc2, Dyrk3, E2f1, Ebf4, Eed, Eef2k,
Efhb, Efna4, Efnb3, Ehmt1, Eif1, Eif4a2, Eif4e1b, Elavl2, Elmo1, Elovl6, Elovl7, Emb, Eno1, Enoph1, Enpp3, Eomes, Hlf, Epb41l1, Epb41l3, Epc1, Epc2, Epha1, Ephx2, Epn2, Epop,
Eras, Ermp1, Erp44, Esrp1, Etv1, Etv4, Etv5, Evx1, Ext1, Ezh1, F13b, Fam135b, Fam13c, Fam25a, Fam53b, Fam98a, Fbxl12, Fbxl13, Fbxl14, Fbxl5, Fbxo15, Fbxo22, Fbxo27, Fem1b, Fgf17,
Fgf4, Fgf5, Fgfr1, Fgfr2, Fgr, Fhit, Fhl3, Fip1l1, Fkbp4, Flacc1, Flcn, Flrt3, Flywch2, Fn1, Fnbp1, Fndc1, Foxa2, Foxb1, Foxd1, Foxd4, Foxp1, Foxp4, Frem2, Frmd4b, Frs2,
Frzb, Fscn1, Fsd1l, Ftl1, Ftl2-ps, Fubp3, Fundc1, Fut9, Fzd10, Fzd2, Fzd5, Fzd7, Fzd8, G6pc2, Gabpb2, Gabrp, Gad2, Gadd45a, Gadd45g, Gbx2, Gclc, Gcnt2, Gdf3, Gemin4, Gfod1,
Gid8, Gja1, Gjb3, Gjb4, Gjc1, Gli2, Glrx2, Gls2, Glt1d1, Glud1, Gm1968, Gm4861, Gm525, Gm867, Gm973, Gmnc, Gna14, Gnai2, Gnas, Gnat1, Gng2, Gpa33, Gpatch1, Gpc4, Gpc6,
Gpd2, Gpn1, Gpr50, Gprc5a, Gprc5b, Gps1, Gpt2, Gpx4, Gramd2b, Grap2, Grcc10, Grep1, Grhl2, Grip1, Grm4, Grm6, Grsf1, Gsn, Gssos1, Gsta3, Gstm3, Gsx2, Gtf2a1, Gtf2b, Gtf2ird2,
Gtf3c3, Gtpbp6, H1f1, H1f5, H2-Ea, H2ac11, H2ac15, H2ac22, H2al2a, H2ax, H2bc11, H2bc14, H2bc15, H2bc22, H2bc6, H3c1, H3c11, H3c4, H4c1, H4c11, H4c12, H4c2, H4c4, Has3, Hbegf,
Hdc, Heg1, Hexb, Hhat, Hinfp, Hirip3, Hmgb3, Hmgcr, Hmgxb3, Hmgxb4, Hnrnpdl, Hnrnpr, Hoxa1, Hoxb1, Hoxb13, Hoxb6, Hoxb7, Hoxc12, Hoxd12, Hoxd13, Hps3, Hs6st1, Hs6st2, Hsd17b14, Hsdl2,
Hsp90aa1, Hspb1, Hspb8, Hyal1, Hyal2, Hyal3, Ice2, Id1, Ido2, Ifitm1, Ifitm2, Ifitm7, Ifnar1, Ifrd2, Igsf3, Il17rd, Il6st, Ina, Ino80, Rif1, Invs, Ipmk, Ireb2, Irx5, Itga9,
Itgb3, Itgb5, Itpk1, Itpr1, Itsn1, Jag1, Jam2, Jam3, Jarid2, Kat2b, Kat7, Katnal2, Kbtbd8, Kcmf1, Kcnj15, Kcnj9, Kcnk5, Kcnmb2, Kctd3, Kctd6, Kdm2b, Kdm3a, Kdm3b, Kdm4c, Kif11,
Kif18a, Kif21a, Kif21b, Kif3a, Kifc1, Kifc3, Kirrel2, Kit, Kitl, Klf2, Klf8, Klf9, Klhl21, Klhl5, Klhl7, Mafa, Kncn, Krtap5-5, L1td1, Lactb2, Lama5, Lap3, Laptm4b, Larp7, Lasp1,
Lats2, Lce1d, Lcor, Ldaf1, Ldhal6b, Ldhb, Ldhd, Ldlrad3, Ldlrad4, Lefty1, Lefty2, Lekr1, Lemd1, Leng9, Letmd1, Lgr4, Lhfpl2, Lhfpl5, Lhpp, Lhx4, Lima1, Lmbrd2, Lmnb2, Lmo3, Lmx1b,
Lnx2, LOC195531, LOC217066, LOC329575, LOC433182, LOC434197, LOC434436, LOC435818, LOC634428, LOC664987, Lonp1, Lonrf2, Lpar4, Lpar6, Lpp, Lrpap1, Lrr1, Lrrc18, Lrrc2, Lrrc28, Lrrc34, Lrrc36, Lrrc45, Lrriq4, Lrrn2,
Lrrtm3, Lsm10, Lurap1l, Luzp1, Ly75, Lyrm1, Lysmd3, M1ap, Maco1, Macroh2a1, Mad1l1, Mafb, Magi1, Mak16, Maml1, Manea, Map10, Gck, Map4k4, Map7d1, Mapk1ip1, Mapk4, Mapkap1, Mas1, Matn3,
Max, Mb21d2, Mbtps2, Mcc, Mcf2, Mcf2l, Mcidas, Mcl1, Mcrs1, Mctp2, Mcur1, Mdga1, Mdm2, Med26, Megf9, Mesp2, Mettl15, Mettl17, Mettl26, Mgat3, MGC99845, Miga1, Mkrn1, Mlh3, Mllt6,
Mmp11, Mmp15, Mmp20, Moap1, Mobp, Mog, Mogat2, Morc1, Morc3, Mov10, Mplkip, Mreg, MRG1, Mrgpre, Mrgprh, Mrm2, Mrpl36, Mrpl51, Mrps23, Mrps31, Ms4a10, Msh2, Msh6, Msl1, Mtf2,
Mtmr12, Mtss1, Muc1, Mup4, Mxi1, Mybl1, Mybl2, Mycn, Mzf1, N4bp2, Naa35, Naca, NAME, Nanog, Nanos3, Naprt, NAT6, Nav1, Ncam1, Ncapd2, Ncapg2, Nceh1, Ncor1, Ncs1, Ndufs6,
Ndufv2, Nectin2, Nectin3, Nedd4, Nefm, Nes, Neurog1, Nfasc, Nfat5, Nfatc2ip, Nrf1, Nfib, Nfkbia, Nhsl1, Nhsl3, Nif3l1, Nin, Nit2, Nkx1-2, Nkx2-2, Nkx6-2, Nme4, Noazfp, Nod1, Nod2,
Nodal, Myc, Nol9, Notum, Nphs1, Nr0b1, Nr1i3, Nr2e1, Tec, Nr5a2, Nr6a1, Nrip1, Nrsn1, Nsd2, Nsd3, Nsl1, Nsmaf, Nt5dc3, Nt5e, Ntmt1, Ntn1, Nucks1, Nudt1, Nudt13, Nufip2,
Nutm1, Nxpe4, Nxph3, Oga, Ogt, Olfml2a, Onecut1, Ooep, Or10ak16, Or10v5, Id3, Or2ag16, Or2h2, Or5d36, Or5p81, Osbp2, Ostf1, OTTMUSG00000002177, OTTMUSG00000015529, Otud7a, Otx2, Oxr1, P4ha3, Pafah1b3, Pak4,
Pakap, Palmd, Pals2, Pan3, Parp1, Patz1, Pax6, Pbk, Pccb, Pcdh8, Pcdhga12, Pcdhgc3, Pcdhgc4, Pcdhgc5, Pcnx2, Pcsk1n, Pdcd7, Pdcl2, Pde1a, Pde1b, Pde7a, Pde8b, Pdgfa, Pdgfc, Pdhb,
Pdia6, Pdk1, Pdlim1, Pdlim3, Pdpn, Pdss1, Pdzd4, Pef1, Peg10, Pgap6, Pgghg, Phactr1, Phc1, Phf12, Phf13, Phf8l, Phospho2, Phpt1, Pik3c2g, Pik3ip1, Pik3r5, Pim1, Pip4p1, Pip5k1a, Pipox,
Pitx2, Pkm, Pkmyt1, Pla2g10, Pla2g1b, Pla2g4e, Platr26, Plbd1, Plcg2, Plcxd1, Pld6, Plekha1, Plekhg3, Plin2, Plin3, Plpp3, Pmaip1, Pnp, Podxl, Polr1d, Polr1f, Polr2m, Pomp, Popdc3, Porcn,
Pot1a, Pou2f3, Pou5f1, Pp2d1, Ppcdc, Ppic, Ppil3, Ppp1r9a, Ppp2r2d, Ppp3r1, Prcc, Prdm14, Prdx4, Prdx6, Prep, Prkacb, Prkar2a, Prkci, Rax, Prmt8, Prr11, Prr19, Prrc2b, Prrg4, Prtg,
Psat1, Ptbp2, Ptch1, Ptger2, Ptgs1, Ptk7, Ptpn2, Ptpn6, Ptprg, Ptprt, Pura, Pvr, Qrfpr, Qtman, Rab38, Rabgap1l, Radil, Raf1, Rai14, Ralb, Ralgps2, Rap1b, Rapgef5, Rarg, Rasgrp1,
Rassf3, Rbbp5, Rbbp7, Rbfox2, Rbl2, Rbm14, Rbms2, Rbpj, Rbpms2, Rcn1, Rcc1l, Rcc2, Rcl1, Rcor2, Rdx, Reep3, Relb, Rerg, Rest, Rev3l, Rfc5, Rffl, Rfng, Rfx2, Rfx4,
Rgmb, Rgs12, Rhd, Rhoa, Rhob, Rhobtb2, Rhof, Rhpn2, Ric8b, Rigi, Ripply2, Rlim, Rmnd5b, Rnf182, Rnf220, Rnf26, Snurf, Ror1, Rpap1, Rpe, Rpf2, Rpl17, Rpl21, Rpl29, Rps14,
Rps19, Rps23, Rps23rg1, Rps26, Rps29, Rps4x, Rps6ka5, Rps8, Rptor, Rragd, Rrn3, Rtn4, Rtp4, Rusc2, Rxfp4, Rxra, Rxrg, Sall3, Sall4, Samt3, Samtor, Sap30, Sash1, Satb1, Sbno1,
Sbsn, Scd3, Scfd2, Scgb3a1, Schip1, Scn1a, Scn5a, Sdcbp2, Tdh, Sema3e, Sema4b, Sepsecs, Serpina3h, Serpinb1b, Spic, Serpinh1, Sesn2, Set, Setd1b, Setx, Sp5, Sfxn1, Sgce, Sgk1, Sgms1,
Spp1, Sh2b1, Sh2d4b, Sh3gl2, Sh3kbp1, She, Shf, Shld2, Shroom3, Sidt1, Siglecf, Ska2, Skp2, Slc15a1, Slc15a4, Slc19a3, Slc1a3, Slc1a5, Slc23a2, Slc25a1, Slc25a13, Slc25a20, Slc25a26, Slc25a28, Slc25a36,
Slc25a4, Slc25a40, Slc25a53, Slc29a1, Slc35b4, Slc35f2, Slc37a1, Slc38a10, Slc38a4, Slc39a14, Slc39a2, Slc3a2, Slc41a2, Slc43a1, Slc5a1, Slc5a11, Slc67a1, Slc6a15, Slc6a7, Slc72a1, Slc7a3, Slc7a7, Slc9a2, Slc9a8, Slc9a9,
Slco5a1, Slpi, Smad7, Smarca2, Smarcad1, Smarcd1, Smarcd3, Smcr8, Smpdl3b, Smr3a, Sms, Smyd2, Snai1, Snapc3, Snhg11, Snrpn, Snx10, Snx11, Snx16, Soat1, Socs3, Sox13, Sox2, Sox7, Sp3,
Sp9, Spag9, Spats1, Spin1, Spire1, Spire2, Sppl3, Spred1, Spred2, Spry2, Sptbn1, Sptlc2, Srarp, Src, Srcin1, Srgap3, Ss18, Ssr2, Stam, Stat4, Stk35, Stk38, Stk38l, Stk40, STRA13,
Stx3, Styxl2, Sulf2, Sult3a1, Sumo3, Syncrip, Sypl2, T, Taar5, Taar6, Tac4, Taf1, Taf8, Tas1r1, Tbc1d13, Tbc1d15, Tbc1d25, Tbc1d9, Tbl1x, Tbl1xr1, Tcap, Tcea3, Tceal8, Tceanc2, Tcf20,
Tcf3, Tcf4, Tcim, Tcta, Tdg, Tdp2, Tdrd12, Tdrd3, Tead3, Tefm, Tent5b, Tesl2, Tex36, Tfap2c, Tfcp2l1, Tfdp1, Tfe3, Tgfbr3, Tgif2, Thap2, Thbs2, Thoc1, Ticam2, Ticrr, Tigd2,
Tigd4, Timm13, Tle3, Tlnrd1, Tm9sf3, Tm9sf4, Tmbim1, Tmc7, Tmeff1, Tmem125, Tmem140, Tmem145, Tmem170, Tmem245, Tmem253, Tmem51, Tmem59, Tmem63a, Tmod3, Tnfrsf19, Tnfrsf1b, Tnip1, Tnip3, Tnk2, Tomm40l,
Top3a, Tor2a, Tor3a, Tpd52, Trak1, Trcg1, Trh, Trib2, Trim25, Trim26, Trim31, Trim36, Trim40, Trim62, Trim71, Trp53, Trp53bp1, Trpm1, Tspan17, Tspan32, Tspan9, Ttc23, Ttc39b, Ttc39c, Ttc7,
Ttc9b, Twf2, Twsg1, Txlng, Tyro3, Uaca, Uba2, Ube2e1, Ube2h, Ubl3, Ubl5, Ubr5, Ubr7, Uck2, Ufm1, Uhrf1, Uhrf2, Ulk1, Unc13d, Unc5b, Ung, Upk1a, Upp1, Upp2, Uqcr10,
Urm1, Usp3, Usp48, Utf1, Utrn, Vangl1, Vegfc, Vgll4, Vim, Vps11, Vrk1, Vrtn, Wasf3, Washc1, Wdr33, Wdr47, Wdr55, Wdr82, Wnt3, Wnt8a, Wrap53, Wwtr1, Xkr9, Xrn2, Yes1,
Ypel2, Ywhag, Zbed3, Zbtb1, Zbtb16, Zbtb17, Zbtb38, Zbtb45, Zbtb8a, Zc3h11a, Zc3h3, Zc3hav1l, Zdhhc23, Zfand4, Zfas1, Zfc3h1, Zfhx2, Zfp1, Zfp12, Zfp148, Zfp174, Zfp219, Zfp26, Zfp280b, Zfp35,
Zfp36l1, Zfp428, Zfp512, Zfp532, Zfp553, Zfp568, Zfp57, Zfp623, Zfp704, Zfp706, Zfp74, Zfp819, Zfp946, Zfr, Zic2, Zic5, Zkscan17, Zmat5, Zmiz1, Zmym1, Zmynd8, Znf41-ps, Zranb3, Zscan5b

Gene set: CHiP TCF3-18692474
Study: PMID:18692474
